parotid gland
Homo sapiens, TISSUES (Jensen lab), knowledge channel; confidence from 1 to 5

Either of a pair of large serous salivary glands situated below and in front of the ear.

Identifier: BTO:0001004
Parent terms: is a salivary gland; part of ear
Aspect: BrendaTissueOBO

Genes annotated directly: confidence 4, UniProtKB-RC (6):
- BPIFA2 (BPI fold containing family A member 2)
- CST5 (cystatin D)
- HTN1 (histatin 1)
- HTN3 (histatin 3)
- SLPI (secretory leukocyte peptidase inhibitor)
- SPRR3 (small proline rich protein 3)
